microRNA set: GO0006356 regulation of transcription from rna polymerase i promoter
Species: Homo sapiens
Database: miEAA, miRWalk GO mature

microRNAs (21):
hsa-miR-484, hsa-let-7b-5p, hsa-miR-1-3p, hsa-miR-15a-3p, hsa-miR-26a-5p, hsa-miR-328-3p, hsa-miR-30c-5p, hsa-miR-125b-5p, hsa-miR-124-3p, hsa-miR-34a-5p, hsa-miR-744-5p, hsa-miR-423-3p, hsa-miR-205-5p, hsa-miR-10a-5p, hsa-miR-26b-5p, hsa-miR-760, hsa-miR-331-3p, hsa-miR-18a-3p, hsa-miR-92a-3p, hsa-miR-335-5p, hsa-miR-96-5p
